Organism: Homo sapiens
Source: Harmonizome dataset HMDB Metabolites of Enzymes
Set type: metabolite
Association: protein-metabolite associations by manual literature curation
Measurement: association by literature curation

Genes (34):
- DGAT1 (diacylglycerol O-acyltransferase 1)
- CD36 (CD36 molecule (CD36 blood group))
- SLC27A1 (solute carrier family 27 member 1)
- MOGAT1 (monoacylglycerol O-acyltransferase 1)
- APOC3 (apolipoprotein C3)
- PNPLA3 (patatin like domain 3, 1-acylglycerol-3-phosphate O-acyltransferase)
- LPL (lipoprotein lipase)
- PNLIPRP2 (pancreatic lipase related protein 2 (gene/pseudogene))
- MOGAT3 (monoacylglycerol O-acyltransferase 3)
- APOB (apolipoprotein B)
- PNLIP (pancreatic lipase)
- LIPG (lipase G, endothelial type)
- APOE (apolipoprotein E)
- MGLL (monoglyceride lipase)
- LIPA (lipase A, lysosomal acid type)
- APOA1 (apolipoprotein A1)
- MOGAT2 (monoacylglycerol O-acyltransferase 2)
- CETP (cholesteryl ester transfer protein)
- CES1 (carboxylesterase 1)
- LIPE (lipase E, hormone sensitive type)
- APOA5 (apolipoprotein A5)
- APOA4 (apolipoprotein A4)
- DGAT2 (diacylglycerol O-acyltransferase 2)
- LIPC (lipase C, hepatic type)
- P4HB (prolyl 4-hydroxylase subunit beta)
- CPT2 (carnitine palmitoyltransferase 2)
- MTTP (microsomal triglyceride transfer protein)
- CPT1A (carnitine palmitoyltransferase 1A)
- PNPLA4 (patatin like domain 4, phospholipase and triacylglycerol lipase)
- PLB1 (phospholipase B1)
- PNLIPRP1 (pancreatic lipase related protein 1)
- LIPF (lipase F, gastric type)
- CEL (carboxyl ester lipase)
- CPT1B (carnitine palmitoyltransferase 1B)

Gene set: TG(20:1(11Z)/18:3(6Z,9Z,12Z)/18:3(6Z,9Z,12Z))
Link: http://www.hmdb.ca/metabolites/HMDB50609
